Organism: Macaca mulatta
Source: Gene Ontology annotations
Aspect: biological process
Evidence codes: IBA biological aspect of ancestor; IEA electronic annotation

Genes annotated directly (1):
- SPIDR (scaffold protein involved in DNA repair): involved in, IBA; IEA

Further genes annotated to more specific terms (4):
USP7 TERF1 WRAP53 ACD

GO term: regulation of establishment of protein localization to chromosome
Any process that modulates the frequency, rate or extent of the directed movement of a protein to a specific location on a chromosome.
Identifier: GO:0070202
Synonyms: regulation of establishment of protein localisation to chromosome
Parent terms: is a regulation of establishment of protein localization
Regulates: regulates establishment of protein localization to chromosome
Child terms with annotated genes: regulation of establishment of protein localization to telomere (4)
